Compound: Clorobiocin
Species: Homo sapiens
Database: Probes & Drugs

Targets (6):
- GYRA: biochemical pActivity 8.07
- GYRB: biochemical pActivity 8.07
- PARC: biochemical pActivity 5.0
- PARE: biochemical pActivity 5.0
- TOP2A (DNA topoisomerase II alpha): inhibitor
- TOP2B (DNA topoisomerase II beta): inhibitor
